Organism: Homo sapiens
Source: Harmonizome dataset Pathway Commons Protein-Protein Interactions
Set type: interacting protein
Association: protein-protein associations from low-throughput or high-throughput protein-protein interaction data
Measurement: association by data aggregation

Genes (11):
AKT1, AKT2, ANKRA2, PIK3CG, PIK3R6, PPAT, PRKACA, RAPGEF3, UBC, YWHAB, YWHAQ

Set: PDE3B
phosphodiesterase 3B, cGMP-inhibited.  (NCBI Entrez Gene Database, 5140)
Link: http://www.ncbi.nlm.nih.gov/gene/5140
